GO term: response to external biotic stimulus
Species: Bos taurus
Database: Gene Ontology annotations
Description: Any process that results in a change in state or activity of a cell or an organism (in terms of movement, secretion, enzyme production, gene expression, etc.) as a result of an external biotic stimulus, an external stimulus caused by, or produced by living things.
Identifier: GO:0043207
Parent terms: is a response to external stimulus; is a response to biotic stimulus
Child terms with annotated genes: response to molecule of bacterial origin (120); response to molecule of fungal origin (2); response to other organism (658); detection of external biotic stimulus (15)
Aspect: biological process
Further genes annotated only to more specific terms: 658
Evidence codes: IDA direct assay; IEA electronic annotation

Genes annotated directly (3):
- GRPR (gastrin releasing peptide receptor): involved in, IEA
- OXT (oxytocin/neurophysin I prepropeptide): involved in, IDA (happens during milk ejection reflex) PMID:11504382
- PRL (prolactin): involved in, IDA (happens during milk ejection reflex) PMID:11504382
